PMC10042141-Table 1.XLSX-WT Vs 1759c-UP-id
Homo sapiens, Enrichr library Rummagene signatures

Study: PMC10042141
Set type: gene sets mined from supplementary tables of open-access papers
Resource: https://rummagene.com/

Labelled up (25):
CAMKV, PAK5, SRPK3, LOXL4, ZNF385B, PDK4, CLIP3, CATSPERG, FAM86B1, SLC2A3, CTXN1, PDXP, TMPRSS9, CHST4, F2RL1, GUCY2F, FCGR3A, CHST13, SLC2A14, EEF2KMT, FCGR3B, TPBGL, LRIG3, FAM86B2, LRRC73
